GO term: DNA-binding transcription factor activity
Species: Pseudomonas aeruginosa PAO1
Database: Gene Ontology annotations
Description: A transcription regulator activity that modulates transcription of gene sets via selective and non-covalent binding to a specific double-stranded genomic DNA sequence (sometimes referred to as a motif) within a cis-regulatory region. Regulatory regions include promoters (proximal and distal) and enhancers. Genes are transcriptional units, and include bacterial operons.
Identifier: GO:0003700
Synonyms: DNA binding transcription factor activity; gene-specific transcription factor activity; sequence-specific DNA binding transcription factor activity
Parent terms: is a transcription regulator activity
Child terms with annotated genes: DNA-binding transcription activator activity (60); DNA-binding transcription repressor activity (22); sigma factor activity (25); ligand-modulated transcription factor activity (3)
Aspect: molecular function
Evidence codes: IBA biological aspect of ancestor; IDA direct assay; IEA electronic annotation; IMP mutant phenotype; TAS traceable author statement

Genes annotated directly (4):
- lasR (transcriptional regulator LasR): enables, IDA PMID:1902216
- rhlR (transcriptional regulator RhlR): enables, TAS (part of host interaction involved in quorum sensing) PMID:28715477
- gntR (GntR family transcriptional regulator): enables, IDA PMID:28752954; IBA
- dhcR (transcriptional regulator DhcR): enables, IMP PMID:19406895; IEA

Genes annotated directly: enables, IEA; IBA (154):
aguR, ampR, anr, atuR, betI, bexR, catR, chpD, cueR, cynR, exsA, fur, gfnR, glcC, iciA, iscR, liuR, mmsR, mtlR, mvfR, nalC, nalD, nfxB, np20, oruR,
oxyR, PA0032, PA0056, PA0120, PA0121, PA0123, PA0167, PA0181, PA0207, PA0217, PA0218, PA0248, PA0279, PA0306, PA0367, PA0448, PA0491, PA0528, PA0564, PA0701, PA0784, PA0797, PA0828, PA1067, PA1128,
PA1138, PA1141, PA1182, PA1184, PA1201, PA1226, PA1261, PA1264, PA1269, PA1290, PA1312, PA1315, PA1328, PA1403, PA1504, PA1520, PA1526, PA1619, PA1627, PA1738, PA1826, PA1836, PA1859, PA1864, PA2056,
PA2076, PA2096, PA2123, PA2220, PA2267, PA2270, PA2316, PA2383, PA2417, PA2469, PA2489, PA2497, PA2511, PA2534, PA2547, PA2556, PA2588, PA2681, PA2696, PA2704, PA2718, PA2846, PA2877, PA2917, PA2930,
PA2957, PA3027, PA3094, PA3124, PA3135, PA3184, PA3215, PA3220, PA3269, PA3322, PA3423, PA3565, PA3594, PA3678, PA3689, PA3776, PA3845, PA3898, PA3973, PA3995, PA4070, PA4094, PA4120, PA4174, PA4185,
PA4421, PA4596, PA4659, PA4769, PA4787, PA4878, PA4906, PA4914, PA4984, PA5029, PA5032, PA5059, PA5116, PA5179, PA5218, PA5293, PA5324, PA5342, PA5438, PA5506, PA5525, pcaQ, pruR, psrA, soxR,
trpI, vfr, vqsM, xylS

Genes annotated directly: enables, IEA (147):
nusA PA1467 fliA PA2115 PA3122 PA1490 PA4896 PA3249 PA2551 rpoD PA3895 PA0816 PA3381 PA0477 PA5085 rpoS PA1145 PA0791 PA0149 PA0877 PA4288 PA2050 PA5283 PA3398 glmR
PA2100 PA1653 PA3285 rpoH pvdS PA1399 PA1850 PA1142 PA1599 PA1363 PA3711 PA0739 PA3067 PA2047 PA5157 PA2921 PA2121 PA3225 mexT PA2601 PA2879 PA0547 PA0472 PA0815 gpuR
PA1380 PA2093 PA3433 arsR PA1413 PA3830 PA0876 PA1109 PA1309 putA PA2838 hutC PA3778 PA2897 ptxR PA2332 PA4184 PA0268 PA1603 PA3458 PA2834 PA5437 PA0191 PA1285 PA4135
PA4145 metR cdhR PA3782 mexR PA0864 PA3321 ospR ada PA2299 PA0479 PA2848 PA0163 PA3804 glpR PA3757 algU PA1351 PA3899 PA0942 PA4354 PA1961 PA1570 PA2758 PA1229
argR PA4203 fpvI PA5428 PA2488 sigX PA0253 PA4436 PA3341 PA0243 PA1300 PA2447 PA0708 PA2896 PA4165 PA4902 PA2281 femI gbuR foxI vreI PA3927 pchR PA2206 PA1853
PA5382 PA2032 PA1235 PA3596 PA0233 PA5431 PA5189 PA0487 PA4132 PA2334 PA0159 PA2802 gbdR PA0272 PA2276 PA1223 PA3410 ohrR PA4989 rtcR PA0133 cysB

Genes annotated directly: enables, IBA (68):
bkdR, cbpA, dnr, eraR, fruR, gacA, lrp, narL, nirL, PA0034, PA0116, PA0225, PA0236, PA0275, PA0436, PA0513, PA0515, PA0533, PA0535, PA0601, PA0839, PA1015, PA1050, PA1283, PA1359,
PA1374, PA1484, PA1607, PA1630, PA1759, PA1760, PA1884, PA1915, PA2010, PA2020, PA2028, PA2082, PA2196, PA2312, PA2577, PA2591, PA2692, PA2713, PA2737, PA3034, PA3045, PA3174, PA3508, PA3599, PA3714,
PA3771, PA3965, PA4157, PA4169, PA4341, PA4396, PA4499, PA4508, PA4784, PA4806, PA4831, PA4987, PA5301, pcaR, pprB, ptxS, rbsR, rocA1

Further genes annotated to more specific terms (38):
pilR femA PA2665 PA3940 PA3932 PA2354 fleR PA5166 lexA rpoN desT himA himD PA1298 hupB PA1663 PA1196 PA1335 algR cbrB PA2359 mifR rsaL acoR ntrC
PA2449 fleQ phhR algB PA1945 cifR PA5348 amrZ PA4021 PA2005 mvaT PA2780 qscR
